Organism: Rattus norvegicus
Source: Rat Genome Database disease ontology annotations
Evidence codes: ISO sequence orthology

Genes annotated directly (1):
- Lipt1: ISO from OMIM

Disease: Lipoyltransferase 1 Deficiency
Identifier: DOID:9008121
Synonyms: LIPOYL TRANSFERASE 1 DEFICIENCY; LIPT1D; LIPT1-related condition
Parent terms: is a Leigh disease
